Disease: Broad-Betalipoproteinemia
Species: Homo sapiens
Database: Rat Genome Database disease ontology annotations
Identifier: DOID:9004769
Synonyms: broad beta disease; broad-beta hyperlipoproteinemia
Parent terms: is a hyperlipoproteinemia type III
Evidence codes: IAGP association of genotype and phenotype

Genes annotated directly (1):
- APOE (apolipoprotein E): IAGP from ClinVar; IAGP from ClinVar PMID:10432380; IAGP from ClinVar PMID:22949395; 1 more
